Organism: Candida tropicalis MYA-3404
Source: Gene Ontology annotations
Aspect: biological process
Evidence codes: IEA electronic annotation

Genes annotated directly (2):
- SET3 (histone-binding protein): acts upstream of or within, IEA
- SNF2 (SWI/SNF catalytic subunit): acts upstream of or within, IEA

Further genes annotated to more specific terms (18):
AGO1, CAS1, CNB1, CRZ1, CTRG_00310, CTRG_03829, CTRG_04534, CTRG_04600, CTRG_04851, CTRG_05913, DCR1, HST1, IRE1, MKC1, NAM7, ORC1, SIR2, YKU80

GO term: negative regulation of gene expression
Any process that decreases the frequency, rate or extent of gene expression. Gene expression is the process in which a gene's coding sequence is converted into a mature gene product (protein or RNA).
Identifier: GO:0010629
Parent terms: is a regulation of gene expression; is a negative regulation of macromolecule biosynthetic process
Regulates: negatively regulates gene expression
Child terms with annotated genes: mRNA catabolic process (6); post-transcriptional gene silencing (2); negative regulation of translation (2); regulatory ncRNA-mediated gene silencing (3); negative regulation of gene expression, epigenetic (7); mRNA destabilization (1)
